Organism: Homo sapiens
Source: Harmonizome dataset GO Biological Process Annotations 2023
Set type: biological process
Association: gene-biological process associations from curated gene annotations
Measurement: association by literature curation

Genes (18):
B3GNT1, B3GNT2, B3GNT3, B3GNT4, B3GNT7, B4GALT4, CHST1, CHST2, CHST5, CHST6, GLB1, GNS, SLC35D2, ST3GAL1, ST3GAL2, ST3GAL3, ST3GAL4, ST3GAL6

Set: keratan sulfate metabolic process
The chemical reactions and pathways involving keratan sulfate, a glycosaminoglycan with repeat units consisting of beta-1,4-linked D-galactopyranosyl-beta-(1,4)-N-acetyl-D-glucosamine 6-sulfate and with variable amounts of fucose, sialic acid and mannose units; keratan sulfate chains are covalently linked by a glycosidic attachment through the trisaccharide galactosyl-galactosyl-xylose to peptidyl-threonine or serine residues. (Gene Ontology, GO_0042339)
Link: http://amigo.geneontology.org/amigo/term/GO_0042339
